# Platelet Aggregation

Organism: Homo sapiens
Source: Harmonizome dataset DisGeNET Gene-Phenotype Associations
Set type: phenotype
Association: gene-phenotype associations curated from genetic association studies
Measurement: genetic association by data aggregation from genome-wide association and other genetic association studies

The adhesion of one platelet to one or more other platelets via adhesion molecules. (Gene Ontology, GO_0070527)

Genes (7):
- CCDC3 (coiled-coil domain containing 3)
- GP6 (glycoprotein VI platelet)
- GUCY1A1 (guanylate cyclase 1 soluble subunit alpha 1)
- IRAG1 (inositol 1,4,5-triphosphate receptor associated 1)
- JMJD1C (jumonji domain containing 1C)
- NEURL1 (neuralized E3 ubiquitin protein ligase 1)
- PEAR1 (platelet endothelial aggregation receptor 1)

Link: https://www.disgenet.org/browser/0/1/0/C0541767
